microRNA set: GO0030145 manganese ion binding
Species: Mus musculus
Database: miEAA, miRWalk GO mature

microRNAs (17):
mmu-miR-124-3p, mmu-miR-15a-5p, mmu-miR-190a-5p, mmu-miR-19b-3p, mmu-miR-24-3p, mmu-miR-26a-5p, mmu-miR-297a-5p, mmu-miR-29b-1-5p, mmu-miR-301b-3p, mmu-miR-324-3p, mmu-miR-340-5p, mmu-miR-382-3p, mmu-miR-541-5p, mmu-miR-669b-5p, mmu-miR-676-3p, mmu-miR-758-3p, mmu-miR-7b-5p
